Organism: Mus musculus
Source: miEAA, GO Annotations indirect mature

microRNAs (28):
mmu-miR-297c-5p, mmu-miR-149-5p, mmu-miR-24-3p, mmu-miR-297b-5p, mmu-miR-466m-3p, mmu-miR-664-3p, mmu-miR-340-5p, mmu-miR-210-3p, mmu-miR-9-5p, mmu-miR-1192, mmu-miR-871-5p, mmu-miR-329-3p, mmu-miR-362-3p, mmu-miR-124-3p, mmu-miR-140-5p, mmu-miR-27b-3p, mmu-miR-466i-3p, mmu-miR-568, mmu-miR-466o-3p, mmu-miR-15a-5p, mmu-miR-324-3p, mmu-miR-703, mmu-miR-17-5p, mmu-miR-297a-5p, mmu-miR-495-3p,
mmu-miR-34b-5p, mmu-miR-136-5p, mmu-miR-466f-3p

microRNA set: T cell chemotaxis (GO:0010818)
